Organism: Dictyostelium discoideum
Source: Gene Ontology annotations
Aspect: biological process
Evidence codes: IBA biological aspect of ancestor

Genes annotated directly (2):
- DDB_G0291133 (WEE1 family protein kinase): involved in, IBA
- DDB_G0291842 (WEE1 family protein kinase): involved in, IBA

Further genes annotated to more specific terms (10):
- rad17 (hypothetical protein)
- DDB_G0279223 (OB fold-containing protein, nucleic acid binding)
- DDB_G0279263 (hypothetical protein)
- hus1 (checkpoint clamp complex protein)
- DDB_G0269744 (hypothetical protein)
- DDB_G0279177 (hypothetical protein)
- DDB_G0293300 (hypothetical protein)
- cut5 (BRCT domain-containing protein)
- DDB_G0274195 (hypothetical protein)
- mre11 (3'-5' exonuclease)

GO term: negative regulation of G2/M transition of mitotic cell cycle
Any signaling pathway that decreases or inhibits the activity of a cell cycle cyclin-dependent protein kinase to modulate the switch from G2 phase to M phase of the mitotic cell cycle.
Identifier: GO:0010972
Synonyms: negative regulation of mitotic entry
Parent terms: is a regulation of G2/M transition of mitotic cell cycle; is a negative regulation of mitotic cell cycle phase transition; is a negative regulation of cell cycle G2/M phase transition
Regulates: negatively regulates G2/M transition of mitotic cell cycle
Child terms with annotated genes: mitotic G2/M transition checkpoint (10)
